# calcium-ion regulated exocytosis

Organism: Homo sapiens
Source: Harmonizome dataset GO Biological Process Annotations 2025
Set type: biological process
Association: gene-biological process associations from curated gene annotations
Measurement: association by literature curation

Genes (15):
- ARL8B (ARF like GTPase 8B)
- CLTRN (collectrin, amino acid transport regulator)
- DOC2B (double C2 domain beta)
- MYH9 (myosin heavy chain 9)
- NLRP5 (NLR family pyrin domain containing 5)
- PPP3CB (protein phosphatase 3 catalytic subunit beta)
- RIMS1 (regulating synaptic membrane exocytosis 1)
- RIMS2 (regulating synaptic membrane exocytosis 2)
- RIMS3 (regulating synaptic membrane exocytosis 3)
- SCIN (scinderin)
- SDF4 (stromal cell derived factor 4)
- SYT12 (synaptotagmin 12)
- SYT7 (synaptotagmin 7)
- VAMP2 (vesicle associated membrane protein 2)
- VAMP7 (vesicle associated membrane protein 7)

Link: http://amigo.geneontology.org/amigo/term/GO:0017156
